Organism: Homo sapiens
Source: Harmonizome dataset CCLE Cell Line Gene Mutation Profiles
Set type: cell line
Association: gene-cell line associations by mutation of gene in cell line
Measurement: gene mutation by hybrid capture sequencing

Genes (100):
- TCERG1L (transcription elongation regulator 1 like)
- ASTN1 (astrotactin 1)
- CACNB2 (calcium voltage-gated channel auxiliary subunit beta 2)
- PHIP (PHIP subunit of CUL4-Ring ligase complex)
- ADAM28 (ADAM metallopeptidase domain 28)
- NACA (nascent polypeptide associated complex subunit alpha)
- PRAG1 (PEAK1 related, kinase-activating pseudokinase 1)
- FBN1 (fibrillin 1)
- NR1H2 (nuclear receptor subfamily 1 group H member 2)
- CPAMD8 (C3 and PZP like alpha-2-macroglobulin domain containing 8)
- TRPS1 (transcriptional repressor GATA binding 1)
- MSH3 (mutS homolog 3)
- CLTCL1 (clathrin heavy chain like 1)
- AURKB (aurora kinase B)
- NFKB1 (nuclear factor kappa B subunit 1)
- PTPRT (protein tyrosine phosphatase receptor type T)
- NF2 (NF2, moesin-ezrin-radixin like (MERLIN) tumor suppressor)
- MYH10 (myosin heavy chain 10)
- FGFR3 (fibroblast growth factor receptor 3)
- TSSK1B (testis specific serine kinase 1B)
- PAX3 (paired box 3)
- PRKDC (protein kinase, DNA-activated, catalytic subunit)
- RPS6KA5 (ribosomal protein S6 kinase A5)
- FN1 (fibronectin 1)
- TRIM33 (tripartite motif containing 33)
- PIK3C2G (phosphatidylinositol-4-phosphate 3-kinase catalytic subunit type 2 gamma)
- CTBP2 (C-terminal binding protein 2)
- GRIA3 (glutamate ionotropic receptor AMPA type subunit 3)
- VEGFC (vascular endothelial growth factor C)
- BLM (BLM RecQ like helicase)
- BRD2 (bromodomain containing 2)
- PIK3C2A (phosphatidylinositol-4-phosphate 3-kinase catalytic subunit type 2 alpha)
- SHH (sonic hedgehog signaling molecule)
- ITGA7 (integrin subunit alpha 7)
- RAPGEF2 (Rap guanine nucleotide exchange factor 2)
- RXRA (retinoid X receptor alpha)
- PPP1R3A (protein phosphatase 1 regulatory subunit 3A)
- PCDH15 (protocadherin related 15)
- WNK4 (WNK lysine deficient protein kinase 4)
- DDX6 (DEAD-box helicase 6)
- OBSCN (obscurin, cytoskeletal calmodulin and titin-interacting RhoGEF)
- UNC13C (unc-13 homolog C)
- DST (dystonin)
- MMP9 (matrix metallopeptidase 9)
- FLI1 (Fli-1 proto-oncogene, ETS transcription factor)
- CEP43 (centrosomal protein 43)
- TEC (tec protein tyrosine kinase)
- NPR1 (natriuretic peptide receptor 1)
- GUCY2C (guanylate cyclase 2C)
- NLRP1 (NLR family pyrin domain containing 1)
- ADGRG4 (adhesion G protein-coupled receptor G4)
- BMX (BMX non-receptor tyrosine kinase)
- TTN (titin)
- ETV1 (ETS variant transcription factor 1)
- ADCK1 (aarF domain containing kinase 1)
- MYO18B (myosin XVIIIB)
- DYRK1A (dual specificity tyrosine phosphorylation regulated kinase 1A)
- BCL9 (BCL9 transcription coactivator)
- TOPBP1 (DNA topoisomerase II binding protein 1)
- PDGFRA (platelet derived growth factor receptor alpha)
- PKN1 (protein kinase N1)
- PRKCI (protein kinase C iota)
- EP300 (EP300 lysine acetyltransferase)
- MIEN1 (migration and invasion enhancer 1)
- PPARG (peroxisome proliferator activated receptor gamma)
- FMN2 (formin 2)
- RPS6KL1 (ribosomal protein S6 kinase like 1)
- TMEM123 (transmembrane protein 123)
- ILK (integrin linked kinase)
- SULF2 (sulfatase 2)
- EPHA6 (EPH receptor A6)
- MAPKBP1 (mitogen-activated protein kinase binding protein 1)
- MAF (MAF bZIP transcription factor)
- AAK1 (AP2 associated kinase 1)
- PLCB2 (phospholipase C beta 2)
- TLK1 (tousled like kinase 1)
- CDK11B (cyclin dependent kinase 11B)
- CREB3L2 (cAMP responsive element binding protein 3 like 2)
- CXCL12 (C-X-C motif chemokine ligand 12)
- SEMA5B (semaphorin 5B)
- MTMR11 (myotubularin related protein 11)
- ALS2 (alsin Rho guanine nucleotide exchange factor ALS2)
- STK31 (serine/threonine kinase 31)
- HIF1A (hypoxia inducible factor 1 subunit alpha)
- BRAF (B-Raf proto-oncogene, serine/threonine kinase)
- NEXMIF (neurite extension and migration factor)
- RPTOR (regulatory associated protein of MTOR complex 1)
- EDNRA (endothelin receptor type A)
- RECQL4 (RecQ like helicase 4)
- NCAM1 (neural cell adhesion molecule 1)
- BTG1 (BTG anti-proliferation factor 1)
- HGF (hepatocyte growth factor)
- DGKG (diacylglycerol kinase gamma)
- MAP3K14 (mitogen-activated protein kinase kinase kinase 14)
- COQ8A (coenzyme Q8A)
- LRP1B (LDL receptor related protein 1B)
- HSPA1B (heat shock protein family A (Hsp70) member 1B)
- NEK3 (NIMA related kinase 3)
- ADAM17 (ADAM metallopeptidase domain 17)
- SMAD4 (SMAD family member 4)

Gene list: WM2664
Homo sapiens (human) skin melanoma cell line. The WM-266-4 cell line was derived from a metastatic site of a malignant melanoma from a 58 year old female organism. (BRENDA Tissue and Enzyme Source Ontology, BTO_0001595)
